# AMP metabolic process

Organism: Mus musculus
Source: Gene Ontology annotations
Aspect: biological process
Evidence codes: IBA biological aspect of ancestor; IEA electronic annotation; IMP mutant phenotype; ISO sequence orthology

The chemical reactions and pathways involving AMP, adenosine monophosphate.

Genes annotated directly (7):
- Ak2 (adenylate kinase 2): involved in, IEA
- Ampd3 (adenosine monophosphate deaminase 3): acts upstream of or within, IMP PMID:23439682 | involved in, IMP PMID:23078545; IBA
- Ampd1 (adenosine monophosphate deaminase 1): involved in, IBA
- Ampd2 (adenosine monophosphate deaminase 2): involved in, IMP PMID:22212473; IBA
- Ak4 (adenylate kinase 4): involved in, IBA; IEA
- Ak1 (adenylate kinase 1): involved in, ISO; IEA
- Ak3 (adenylate kinase 3): involved in, IBA; IEA; ISO

Further genes annotated to more specific terms (22):
- Ada (adenosine deaminase)
- Adk (adenosine kinase)
- Adsl (adenylosuccinate lyase)
- Adss1 (adenylosuccinate synthase 1)
- Adss2 (adenylosuccinate synthase 2)
- Aprt (adenine phosphoribosyl transferase)
- Atic (5-aminoimidazole-4-carboxamide ribonucleotide formyltransferase/IMP cyclohydrolase)
- Gart (phosphoribosylglycinamide formyltransferase)
- Hprt1 (hypoxanthine phosphoribosyltransferase 1)
- Nt5c1a (5'-nucleotidase, cytosolic IA)
- Nt5c1b (5'-nucleotidase, cytosolic IB)
- Nt5e (5' nucleotidase, ecto)
- Nudt2 (nudix hydrolase 2)
- Paics (phosphoribosylaminoimidazole carboxylase, phosphoribosylaminoribosylaminoimidazole, succinocarboxamide synthetase)
- Pfas (phosphoribosylformylglycinamidine synthase (FGAR amidotransferase))
- Pnp (purine-nucleoside phosphorylase)
- Ppat (phosphoribosyl pyrophosphate amidotransferase)
- Prps2 (phosphoribosyl pyrophosphate synthetase 2)
- Uox (urate oxidase)
- Urad (ureidoimidazoline (2-oxo-4-hydroxy-4-carboxy-5) decarboxylase)
- Urah (urate (5-hydroxyiso-) hydrolase)
- Xdh (xanthine dehydrogenase)

Identifier: GO:0046033
Synonyms: AMP metabolism
Parent terms: is a purine ribonucleotide metabolic process; is a purine ribonucleoside monophosphate metabolic process
Child terms with annotated genes: AMP biosynthetic process (15); AMP catabolic process (10); AMP phosphorylation (1)
